GO term: detection of cold stimulus involved in thermoception
Species: Danio rerio
Database: Gene Ontology annotations
Description: The series of events in which a cold stimulus is received and converted into a molecular signal as part of thermoception.
Identifier: GO:0120169
Synonyms: sensory detection of cold stimulus during thermoception; sensory transduction of cold stimulus during thermoception; thermoception, sensory detection of cold stimulus; thermoception, sensory transduction of cold stimulus
Parent terms: is a detection of temperature stimulus involved in thermoception; part of sensory perception of cold stimulus
Aspect: biological process
Evidence codes: IMP mutant phenotype

Genes annotated directly (1):
- grik2 (glutamate ionotropic receptor kainate type subunit 2): acts upstream of or within, IMP PMID:36011351
